Organism: Homo sapiens
Source: GTRD 20.06 (part 4 of 7)
Method: at least one ChIP-seq meta-cluster of the factor in the promoter, -1000 to +100 bp from the transcription start site

Bound genes, continued:
ENSG00000278934, ENSG00000278952, ENSG00000278953, ENSG00000278962, ENSG00000278963, ENSG00000278966, ENSG00000278971, ENSG00000278982, ENSG00000278993, ENSG00000278999, ENSG00000279001, ENSG00000279029, ENSG00000279030, ENSG00000279035, ENSG00000279036, ENSG00000279045, ENSG00000279048, ENSG00000279063, ENSG00000279067, ENSG00000279069, ENSG00000279086, ENSG00000279114, ENSG00000279119, ENSG00000279126, ENSG00000279140,
ENSG00000279144, ENSG00000279161, ENSG00000279164, ENSG00000279180, ENSG00000279198, ENSG00000279212, ENSG00000279227, ENSG00000279229, ENSG00000279235, ENSG00000279243, ENSG00000279257, ENSG00000279259, ENSG00000279275, ENSG00000279283, ENSG00000279306, ENSG00000279320, ENSG00000279322, ENSG00000279329, ENSG00000279334, ENSG00000279337, ENSG00000279340, ENSG00000279344, ENSG00000279348, ENSG00000279362, ENSG00000279368,
ENSG00000279369, ENSG00000279384, ENSG00000279396, ENSG00000279401, ENSG00000279407, ENSG00000279422, ENSG00000279430, ENSG00000279431, ENSG00000279444, ENSG00000279446, ENSG00000279459, ENSG00000279482, ENSG00000279491, ENSG00000279518, ENSG00000279520, ENSG00000279526, ENSG00000279539, ENSG00000279565, ENSG00000279576, ENSG00000279579, ENSG00000279581, ENSG00000279584, ENSG00000279591, ENSG00000279599, ENSG00000279601,
ENSG00000279602, ENSG00000279605, ENSG00000279613, ENSG00000279619, ENSG00000279620, ENSG00000279631, ENSG00000279638, ENSG00000279641, ENSG00000279660, ENSG00000279673, ENSG00000279689, ENSG00000279691, ENSG00000279692, ENSG00000279699, ENSG00000279719, ENSG00000279735, ENSG00000279744, ENSG00000279745, ENSG00000279748, ENSG00000279753, ENSG00000279758, ENSG00000279767, ENSG00000279775, ENSG00000279779, ENSG00000279799,
ENSG00000279809, ENSG00000279821, ENSG00000279840, ENSG00000279841, ENSG00000279859, ENSG00000279865, ENSG00000279879, ENSG00000279884, ENSG00000279886, ENSG00000279901, ENSG00000279908, ENSG00000279925, ENSG00000279977, ENSG00000279988, ENSG00000280040, ENSG00000280046, ENSG00000280050, ENSG00000280053, ENSG00000280073, ENSG00000280104, ENSG00000280106, ENSG00000280129, ENSG00000280132, ENSG00000280138, ENSG00000280139,
ENSG00000280140, ENSG00000280152, ENSG00000280154, ENSG00000280155, ENSG00000280157, ENSG00000280161, ENSG00000280166, ENSG00000280167, ENSG00000280177, ENSG00000280184, ENSG00000280186, ENSG00000280187, ENSG00000280194, ENSG00000280205, ENSG00000280211, ENSG00000280220, ENSG00000280221, ENSG00000280225, ENSG00000280233, ENSG00000280247, ENSG00000280265, ENSG00000280266, ENSG00000280277, ENSG00000280291, ENSG00000280302,
ENSG00000280303, ENSG00000280304, ENSG00000280317, ENSG00000280323, ENSG00000280326, ENSG00000280329, ENSG00000280331, ENSG00000280333, ENSG00000280351, ENSG00000280365, ENSG00000280367, ENSG00000280399, ENSG00000280400, ENSG00000280414, ENSG00000280417, ENSG00000280426, ENSG00000280440, ENSG00000280530, ENSG00000280571, ENSG00000280607, ENSG00000280649, ENSG00000280671, ENSG00000280717, ENSG00000280734, ENSG00000280744,
ENSG00000280852, ENSG00000280890, ENSG00000280893, ENSG00000280959, ENSG00000280987, ENSG00000281010, ENSG00000281039, ENSG00000281162, ENSG00000281311, ENSG00000281501, ENSG00000281613, ENSG00000281655, ENSG00000281741, ENSG00000281760, ENSG00000281769, ENSG00000281808, ENSG00000282206, ENSG00000282278, ENSG00000282413, ENSG00000282501, ENSG00000282527, ENSG00000282682, ENSG00000282728, ENSG00000282827, ENSG00000282834,
ENSG00000282836, ENSG00000282840, ENSG00000282897, ENSG00000282949, ENSG00000282988, ENSG00000282996, ENSG00000283010, ENSG00000283064, ENSG00000283108, ENSG00000283138, ENSG00000283142, ENSG00000283143, ENSG00000283147, ENSG00000283151, ENSG00000283155, ENSG00000283156, ENSG00000283179, ENSG00000283187, ENSG00000283189, ENSG00000283196, ENSG00000283201, ENSG00000283208, ENSG00000283224, ENSG00000283234, ENSG00000283263,
ENSG00000283273, ENSG00000283299, ENSG00000283321, ENSG00000283332, ENSG00000283352, ENSG00000283355, ENSG00000283408, ENSG00000283411, ENSG00000283422, ENSG00000283430, ENSG00000283440, ENSG00000283485, ENSG00000283515, ENSG00000283549, ENSG00000283553, ENSG00000283563, ENSG00000283580, ENSG00000283590, ENSG00000283620, ENSG00000283635, ENSG00000283663, ENSG00000283669, ENTPD1, ENTPD1-AS1, ENTPD3-AS1,
ENTPD4, ENTPD5, ENTPD6, ENTPD7, ENTR1, ENTREP1, ENTREP3, ENY2, EOGT, EOLA1, EOLA1-DT, EOLA2, EOLA2-DT, EP300, EP300-AS1, EP400, EP400P1, EPAS1, EPB41, EPB41L2, EPB41L3, EPB41L4B, EPB41L5, EPB42, EPC1,
EPC1-AS1, EPC2, EPCAM, EPCIP-AS1, EPDR1, EPG5, EPGN, EPHA1, EPHA1-AS1, EPHA10, EPHA2, EPHA4, EPHA7, EPHB1, EPHB2, EPHB3, EPHB4, EPHB6, EPHX1, EPHX2, EPHX4, EPIC1, EPM2A, EPM2A-DT, EPM2AIP1,
EPN1, EPN2, EPN2-AS1, EPN3, EPOR, EPPK1, EPRS1, EPS15, EPS15-AS1, EPS15L1, EPS8, EPS8L1, EPS8L2, EPSTI1, ERAL1, ERAP1, ERAP2, ERBB2, ERBB4, ERBIN, ERC1, ERC2, ERCC1, ERCC2, ERCC3,
ERCC4, ERCC5, ERCC6, ERCC6L, ERCC6L2, ERCC6L2-AS1, ERCC8, EREG, ERF, ERFE, ERG, ERG28, ERGIC1, ERGIC2, ERGIC3, ERH, ERI1, ERI2, ERI3, ERICH1, ERICH6, ERICH6-AS1, ERLEC1, ERLIN1, ERLIN2,
ERMAP, ERMARD, ERMP1, ERN1, ERN2, ERO1A, ERO1B, ERP27, ERP29, ERP44, ERRFI1, ERV3-1, ERVK3-1, ERVW-1, ESAM-AS1, ESCO1, ESCO2, ESD, ESF1, ESPL1, ESPN, ESPNL, ESR1, ESR2, ESRP1,
ESRP2, ESRRA, ESS2, ESYT1, ESYT2, ESYT3, ETAA1, ETF1, ETFA, ETFB, ETFBKMT, ETFDH, ETFRF1, ETHE1, ETNK1, ETNK1-DT, ETNK2, ETS1, ETS2, ETV1, ETV2, ETV3, ETV4, ETV5, ETV6,
EVA1A, EVA1A-AS, EVA1B, EVA1C, EVC, EVI2A, EVI2B, EVI5, EVI5L, EVL, EVPL, EVPLL, EVX1, EWSR1, EXD1, EXD2, EXD3, EXO1, EXO5, EXOC1, EXOC2, EXOC3, EXOC3L1, EXOC4, EXOC5,
EXOC6, EXOC6B, EXOC7, EXOC8, EXOG, EXOSC1, EXOSC10, EXOSC2, EXOSC3, EXOSC4, EXOSC5, EXOSC6, EXOSC7, EXOSC8, EXOSC8P1, EXOSC9, EXT1, EXT2, EXTL1, EXTL2, EXTL3, EXTL3-AS1, EYA3, EYS, EZH1,
EZH2, EZR, EZR-AS1, F11R, F12, F2R, F2RL1, F2RL2, F2RL3, F3, F8, FAABTP, FAAH, FAAH2, FAAP100, FAAP20, FAAP24, FABP3, FABP5, FABP5P3, FABP5P5, FADD, FADS1, FADS2, FADS3,
FAF1, FAF2, FAH, FAHD1, FAHD2A, FAIM, FAIM2, FALEC, FAM107A, FAM107B, FAM110A, FAM110B, FAM110C, FAM110D, FAM111A, FAM111A-DT, FAM111B, FAM114A1, FAM114A2, FAM117A, FAM117B, FAM120A, FAM120AOS, FAM120B, FAM120C,
FAM124B, FAM131A, FAM131B-AS2, FAM131C, FAM133A, FAM133B, FAM133GP, FAM135A, FAM138E, FAM13A, FAM13B, FAM13C, FAM149A, FAM149B1, FAM149DP, FAM151B, FAM151B-DT, FAM156A, FAM157A, FAM161A, FAM161B, FAM162A, FAM167A, FAM167B, FAM168A,
FAM168B, FAM169A, FAM169BP, FAM171A2, FAM171B, FAM174A, FAM174A-DT, FAM174B, FAM174C, FAM180A, FAM184A, FAM185A, FAM186A, FAM187A, FAM193A, FAM193B, FAM199X, FAM204A, FAM20A, FAM20B, FAM20C, FAM216A, FAM216B, FAM217B, FAM218A,
FAM219A, FAM219B, FAM21EP, FAM220A, FAM221A, FAM221B, FAM222A, FAM222A-AS1, FAM222B, FAM227A, FAM227B, FAM228B, FAM229A, FAM229B, FAM234A, FAM234B, FAM240C, FAM241A, FAM32A, FAM3A, FAM3C, FAM43A, FAM43B, FAM47E, FAM50A,
FAM50B, FAM53A, FAM53B, FAM53B-AS1, FAM66C, FAM76A, FAM76B, FAM78A, FAM78B, FAM81A, FAM86B1, FAM86B2, FAM86B3P, FAM86C1P, FAM86C2P, FAM86DP, FAM86EP, FAM86FP, FAM86GP, FAM86HP, FAM86JP, FAM86KP, FAM86MP, FAM87B, FAM88B,
FAM89A, FAM89B, FAM8A1, FAM91A1, FAN1, FANCA, FANCB, FANCD2, FANCE, FANCG, FANCI, FANCL, FANCM, FANK1, FANK1-AS1, FAP, FAR1, FAR2, FAR2-AS1, FARP1, FARP2, FARS2, FARS2-AS2, FARSA, FARSB,
FAS, FASN, FASTK, FASTKD1, FASTKD2, FASTKD3, FASTKD4, FASTKD5, FAT1, FAT2, FAT4, FAU, FAUP4, FAXC, FAXDC2, FBF1, FBH1, FBL, FBLN5, FBLN7, FBN1, FBN1-DT, FBN2, FBN3, FBRS,
FBRSL1, FBXL12, FBXL13, FBXL14, FBXL15, FBXL17, FBXL18, FBXL19, FBXL19-AS1, FBXL2, FBXL20, FBXL22, FBXL3, FBXL4, FBXL5, FBXL6, FBXL7, FBXL8, FBXL9P, FBXO11, FBXO15, FBXO16, FBXO17, FBXO2, FBXO21,
FBXO22, FBXO24, FBXO25, FBXO28, FBXO3, FBXO30, FBXO31, FBXO32, FBXO33, FBXO34, FBXO34-AS1, FBXO36, FBXO38, FBXO4, FBXO41, FBXO42, FBXO43, FBXO44, FBXO45, FBXO46, FBXO47, FBXO48, FBXO5, FBXO6, FBXO7,
FBXO8, FBXO9, FBXW11, FBXW2, FBXW4, FBXW5, FBXW7, FBXW8, FBXW9, FCAMR, FCAR, FCER1G, FCER2, FCF1, FCGR1BP, FCGR1CP, FCGR2A, FCGRT, FCHO1, FCHO2, FCHSD1, FCHSD2, FCMR, FCRL2, FCRL6,
FCRLA, FCRLB, FCSK, FDFT1, FDPS, FDPSP3, FDX1, FDX2, FDXACB1, FDXR, FECH, FEM1A, FEM1B, FEM1C, FEN1, FENDRR, FER, FER1L4, FERMT1, FERMT2, FERMT3, FERRY3, FES, FEZ2, FFAR2,
FFAR3, FGD2, FGD3, FGD4, FGD5-AS1, FGD6, FGF1, FGF13, FGF14-AS2, FGF14-IT1, FGF5, FGF7, FGF9, FGFBP3, FGFR1, FGFR1OP2, FGFR2, FGFR3, FGFR4, FGG, FGGY, FGL2, FGR, FH, FHAD1,
FHAD1-AS1, FHIP1A, FHIP1A-DT, FHIP1B, FHIP2A, FHIT, FHL1, FHL1P1, FHL2, FHL3, FHL5, FHOD3, FIBCD1, FIBIN, FIBP, FICD, FIG4, FIGN, FIGNL1, FILIP1, FILIP1L, FIP1L1, FIRRE, FIRRM, FIS1,
FITM2, FIZ1, FJX1, FKBP10, FKBP11, FKBP14, FKBP15, FKBP1A, FKBP2, FKBP3, FKBP4, FKBP5, FKBP7, FKBP8, FKBP9, FKBP9P1, FKBPL, FKRP, FKTN, FKTN-AS1, FLAD1, FLCN, FLG-AS1, FLI1, FLII,
FLJ13224, FLJ30679, FLJ33534, FLJ38576, FLJ42393, FLJ46284, FLNA, FLNB, FLNB-AS1, FLNC, FLNC-AS1, FLOT1, FLOT2, FLRT2, FLRT2-AS1, FLRT3, FLT1, FLT3, FLT3LG, FLVCR1, FLVCR1-DT, FLVCR2, FLYWCH1, FLYWCH2, FMC1,
FMC1-LUC7L2, FMN1, FMNL1, FMNL2, FMNL3, FMO4, FMO5, FMO8P, FMOD, FMR1, FMR1-AS1, FN1, FN3KRP, FNBP1, FNBP1L, FNBP4, FNDC3A, FNDC3B, FNIP1, FNIP2, FNTA, FNTB, FO704657.1, FOCAD, FOCAD-AS1,
FOLR1-AS1, FOLR2, FOS, FOSB, FOSL1, FOSL2, FOSL2-AS1, FOXA1, FOXA3, FOXC1, FOXC2, FOXD1, FOXD3-AS1, FOXF1, FOXJ1, FOXJ2, FOXJ3, FOXK1, FOXK2, FOXL1, FOXL2, FOXL2NB, FOXM1, FOXN1, FOXN2,
FOXN3, FOXN3-AS1, FOXO1, FOXO3, FOXO4, FOXP1, FOXP2, FOXP4, FOXP4-AS1, FOXRED1, FOXRED2, FPGS, FPGT, FPGT-TNNI3K, FPR1, FPR2, FPR3, FRA10AC1, FRAT1, FRAT2, FREM1, FRG1, FRG1-DT, FRG1BP, FRG1CP,
FRG1HP, FRK, FRMD4A, FRMD4B, FRMD5, FRMD6, FRMD6-AS1, FRMD8, FRMPD4, FRRS1, FRS2, FRS3, FRY, FRYL, FSAF1, FSBP, FSCN1, FSCN3, FSD1, FSD1L, FSD2, FSIP1, FST, FSTL1, FSTL3,
FSTL4, FTCD, FTCDNL1, FTH1, FTL, FTO, FTSJ1, FTSJ3, FTX, FUBP1, FUBP3, FUCA1, FUCA2, FUNDC1, FUNDC2, FUOM, FURIN, FUS, FUT4, FUT8, FUZ, FXN, FXNP2, FXR1, FXR2,
FXYD1, FXYD2, FXYD5, FXYD6, FXYD6-AS1, FXYD6-FXYD2, FYB1, FYCO1, FYN, FYRD1, FYTTD1, FZD1, FZD10, FZD10-AS1, FZD2, FZD4, FZD4-DT, FZD5, FZD6, FZD7, FZD8, FZD9, FZR1, G2E3, G2E3-AS1,
G3BP1, G3BP2, G6PC3, G6PD, GAA, GAB1, GAB2, GAB3, GABARAP, GABARAPL1, GABARAPL2, GABARAPL3, GABBR1, GABPA, GABPB1, GABPB2, GABRA3, GABRA4, GABRA6, GABRB2, GAD1, GADD45A, GADD45B, GADD45G, GADD45GIP1,
GAK, GAL3ST1, GAL3ST4, GALC, GALE, GALK1, GALK2, GALM, GALNS, GALNT1, GALNT10, GALNT11, GALNT12, GALNT13, GALNT14, GALNT17, GALNT18, GALNT2, GALNT3, GALNT4, GALNT6, GALNT7, GALNT7-DT, GALNT8, GALNT9,
GALNTL5, GALT, GAMT, GAN, GANAB, GANC, GAPDH, GAPT, GAPVD1, GAR1, GAR1-DT, GAREM1, GAREM2, GARIN5A, GARNL3, GARRE1, GARS1, GART, GAS1, GAS1RR, GAS2, GAS2L1, GAS2L3, GAS5, GAS6,
GAS6-DT, GAS7, GASK1A, GASK1B, GASK1B-AS1, GATA2, GATA6, GATA6-AS1, GATAD1, GATAD2A, GATAD2B, GATB, GATC, GATD1, GATD1-DT, GATM, GBA1, GBA1LP, GBA2, GBE1, GBF1, GBGT1, GBP1, GBP1P1, GBP2,
GBP3, GBP4, GBP5, GBX1, GCA, GCAT, GCAWKR, GCC1, GCC2, GCC2-AS1, GCDH, GCFC2, GCGR, GCHFR, GCLC, GCLM, GCN1, GCNT1, GCNT2, GCNT2P1, GCOM1, GCSH, GDA, GDAP1, GDAP2,
GDE1, GDF11, GDF15, GDF5, GDF9, GDI1, GDI2, GDPD1, GDPD5, GDPGP1, GEM, GEMIN2, GEMIN4, GEMIN5, GEMIN6, GEMIN7, GEMIN8, GEN1, GET1, GET3, GET4, GFER, GFI1, GFI1B, GFM1,
GFM2, GFOD1, GFOD2, GFOD3P, GFPT1, GFPT2, GFRA2, GFRA3, GFUS, GFY, GGA1, GGA2, GGA3, GGACT, GGCT, GGCTP1, GGCX, GGH, GGN, GGNBP2, GGPS1, GGT5, GGT7, GHDC, GHET1,
GHITM, GHR, GHRL, GID4, GID8, GIGYF2, GIHCG, GIMAP1, GIMAP1-GIMAP5, GIMAP2, GIMAP5, GIMAP6, GIMAP8, GIN1, GINM1, GINS1, GINS2, GINS3, GINS4, GIPC1, GIPC2, GIPR, GIRGL, GIT1, GIT2,
GJA1, GJB2, GJC1, GJC2, GK, GK5, GLA, GLB1, GLB1L, GLB1L2, GLCCI1, GLCE, GLE1, GLG1, GLI1, GLI2, GLI3, GLI4, GLIDR, GLIPR1, GLIPR1L1, GLIPR1L2, GLIPR2, GLIS2, GLIS2-AS1,
GLIS3, GLMN, GLMP, GLO1, GLOD4, GLP2R, GLRA1, GLRX, GLRX2, GLRX3, GLRX5, GLS, GLT1D1, GLT8D1, GLT8D2, GLTC1, GLTP, GLUD1, GLUD1P2, GLUD1P3, GLUL, GLYATL1-AS1, GLYCTK, GLYR1, GM2A,
GMCL1, GMDS, GMDS-DT, GMEB1, GMEB2, GMFB, GMFG, GMNC, GMNN, GMPPA, GMPPB, GMPR2, GMPS, GNA11, GNA12, GNA13, GNA15, GNA15-DT, GNAI1, GNAI2, GNAI3, GNAL, GNAO1, GNAQ, GNAS,
GNAT1, GNB1, GNB1-DT, GNB1L, GNB2, GNB4, GNB5, GNE, GNG11, GNG12, GNG12-AS1, GNG2, GNG4, GNG5, GNG7, GNG8, GNGT2, GNL1, GNL2, GNL3, GNL3L, GNPAT, GNPDA1, GNPDA2, GNPNAT1,
GNPTAB, GNPTG, GNRHR2, GNS, GOLGA1, GOLGA2, GOLGA3, GOLGA4, GOLGA4-AS1, GOLGA5, GOLGA7, GOLGA8A, GOLGA8B, GOLGB1, GOLIM4, GOLM1, GOLM2, GOLPH3, GOLPH3L, GOLT1A, GOLT1B, GON4L, GON7, GOPC, GORAB,
GORAB-AS1, GORASP1, GORASP2, GOSR1, GOSR2, GOT1, GOT1-DT, GOT2, GP6, GPA33, GPAA1, GPALPP1, GPAM, GPANK1, GPAT3, GPAT4, GPATCH11, GPATCH2, GPATCH2L, GPATCH3, GPATCH4, GPATCH8, GPBAR1, GPBP1, GPBP1L1,
GPC1, GPC2, GPC3, GPC4, GPC6, GPCPD1, GPD1L, GPD2, GPER1, GPHA2, GPHN, GPHRA, GPHRB, GPI, GPKOW, GPLD1, GPM6A, GPN1, GPN2, GPN3, GPNMB, GPR107, GPR108, GPR132, GPR137,
GPR137C, GPR141, GPR146, GPR155, GPR156, GPR157, GPR160, GPR161, GPR162, GPR17, GPR173, GPR176, GPR176-DT, GPR18, GPR180, GPR183, GPR19, GPR199P, GPR20, GPR21, GPR27, GPR3, GPR33, GPR34, GPR35,
GPR37, GPR39, GPR55, GPR6, GPR65, GPR82, GPR84, GPR85, GPR87, GPRASP1, GPRASP3, GPRC5A, GPRC5B, GPRC5C, GPRC5D-AS1, GPRIN3, GPS1, GPS2, GPSM1, GPSM2, GPSM3, GPT, GPT2, GPX1, GPX3,
GPX4, GPX7, GPX8, GRAMD1A, GRAMD1B, GRAMD1C, GRAMD2A, GRAMD2B, GRAMD4, GRAP2, GRB10, GRB14, GRB2, GRB7, GREB1, GREB1L, GREB1L-DT, GREM2, GRHL1, GRHL2, GRHL3, GRHPR, GRIA2, GRIA3, GRID2IP,
GRIK1-AS3, GRIK4, GRIN2A, GRIN3A, GRIN3B, GRINA, GRIP2, GRIPAP1, GRK2, GRK3, GRK3-AS1, GRK4, GRK5, GRK6, GRM2, GRM7, GRN, GRPEL1, GRPEL2, GRSF1, GRWD1, GSAP, GSDMA, GSDMC, GSDMD,
GSDME, GSE1, GSE1-AS1, GSEC, GSK3A, GSK3B, GSK3B-DT, GSKIP, GSN, GSN-AS1, GSPT1, GSPT2, GSR, GSS, GSTA4, GSTCD, GSTK1, GSTM1, GSTM2, GSTM3, GSTM4, GSTO1, GSTO2, GSTP1, GSTZ1,
GTF2A1, GTF2A1-AS1, GTF2A2, GTF2B, GTF2E1, GTF2E2, GTF2F1, GTF2F2, GTF2H1, GTF2H2C, GTF2H3, GTF2H4, GTF2H5, GTF2I, GTF2IP12, GTF2IP4, GTF2IRD1, GTF2IRD1P1, GTF2IRD2B, GTF3A, GTF3C1, GTF3C2, GTF3C2-AS2, GTF3C3, GTF3C4,
GTF3C5, GTF3C6, GTPBP1, GTPBP2, GTPBP3, GTPBP4, GTPBP6, GTPBP8, GTSE1, GTSE1-DT, GTSF1, GUCD1, GUCY1A2, GUCY1B1, GUF1, GUK1, GULP1, GUSB, GUSBP1, GUSBP11, GUSBP2, GUSBP5, GVQW3, GXYLT1, GXYLT2,
GYG1, GYPB, GYPC, GYPE, GYS1, GZF1, GZMA, GZMB, H1-0, H1-1, H1-10, H1-2, H1-3, H1-4, H1-5, H1-9P, H2AC10P, H2AC11, H2AC12, H2AC13, H2AC14, H2AC15, H2AC16, H2AC17, H2AC20,
H2AC21, H2AC25, H2AC4, H2AC6, H2AC7, H2AC8, H2AC9P, H2AJ, H2AX, H2AZ1, H2AZ2, H2AZ2-DT, H2BC10, H2BC11, H2BC12, H2BC13, H2BC14, H2BC15, H2BC16P, H2BC17, H2BC18, H2BC20P, H2BC21, H2BC26, H2BC27P,
H2BC3, H2BC4, H2BC5, H2BC6, H2BC7, H2BC8, H2BC9, H2BP1, H3-3A, H3-3B, H3C1, H3C10, H3C11, H3C12, H3C13, H3C4, H3C6, H3C7, H3C8, H3C9P, H3P3, H3P36, H4C1, H4C11, H4C12,
H4C13, H4C16, H4C2, H4C3, H4C4, H4C5, H4C6, H4C8, H6PD, HAAO, HABP4, HACD1, HACD2, HACD3, HACD4, HACE1, HACL1, HACL2, HADH, HADHA, HADHB, HAGH, HAGHL, HAGLR, HAL,
HAND2, HAND2-AS1, HAP1, HAPSTR1, HAR1B, HARBI1, HARS1, HARS2, HAS2-AS1, HAS3, HASPIN, HAT1, HAUS1, HAUS2, HAUS3, HAUS4, HAUS5, HAUS5-DT, HAUS6, HAUS7, HAUS8, HAVCR2, HAX1, HBE1, HBEGF,
HBG2, HBP1, HBS1L, HCAR2, HCAR3, HCCS, HCCS-DT, HCFC1, HCFC1R1, HCFC2, HCG11, HCG15, HCG18, HCG20, HCG25, HCG27, HCG9, HCK, HCLS1, HCN3, HCP5, HCST, HDAC1, HDAC10, HDAC11,
HDAC11-AS1, HDAC2, HDAC3, HDAC4, HDAC4-AS1, HDAC5, HDAC6, HDAC7, HDAC8, HDAC9, HDC, HDDC2, HDDC3, HDGF, HDGFL2, HDHD2, HDHD3, HDHD5, HDHD5-AS1, HDIP1, HDLBP, HEATR1, HEATR3, HEATR5A, HEATR5A-DT,
HEATR5B, HEATR6, HEBP1, HEBP2, HECA, HECTD1, HECTD2, HECTD3, HECTD4, HECW1-IT1, HECW2, HECW2-AS1, HEG1, HEIH, HELB, HELLS, HELQ, HELZ, HELZ2, HEMK1, HEMK2, HENMT1, HEPH, HERC1, HERC2P2,
HERC3, HERC4, HERC5, HERC6, HERPUD1, HERPUD2, HERPUD2-AS1, HES1, HES2, HES4, HES6, HESX1, HEXA, HEXA-AS1, HEXB, HEXD, HEXIM1, HEXIM2, HEXIM2-AS2, HEY2, HEY2-AS1, HFE, HFM1, HGD, HGF,
HGH1, HGS, HGSNAT, HHAT, HHEX, HHIP, HIBADH, HIBCH, HIC1, HID1, HIF1A, HIF1A-AS3, HIF1AN, HIGD1A, HIGD2A, HIGD2B, HIKESHI, HILPDA, HILPDA-AS1, HINFP, HINT1, HINT2, HINT3, HIP1, HIPK1,
HIPK1-AS1, HIPK2, HIPK3, HIRA, HIRIP3, HIST1H3B, HIST1H3C, HIST2H2AA3, HIST2H2AA4, HIST2H2BB, HIVEP1, HIVEP2, HIVEP3, HJURP, HJV, HK1, HK2, HK2-DT, HK3, HLA-A, HLA-B, HLA-C, HLA-DMA, HLA-DMB, HLA-DPA1,
HLA-DPB1, HLA-DQA1, HLA-DQB1, HLA-DRA, HLA-E, HLA-F, HLA-F-AS1, HLA-H, HLA-L, HLA-V, HLCS, HLCS-AS1, HLF, HLTF, HLTF-AS1, HLX, HLX-AS1, HM13, HM13-AS1, HM13-IT1, HMBOX1, HMBS, HMCES, HMCN2, HMG20A,
HMG20B, HMGA1, HMGA2, HMGA2-AS1, HMGB1, HMGB1P34, HMGB2, HMGB3, HMGB3P22, HMGCL, HMGCR, HMGCS1, HMGN1, HMGN1P13, HMGN1P33, HMGN2, HMGN3, HMGN4, HMGN5, HMGXB3, HMGXB4, HMMR, HMOX1, HMOX2, HMX2,
HMX3, HNMT, HNRNPA0, HNRNPA1, HNRNPA1P45, HNRNPA2B1, HNRNPA3, HNRNPAB, HNRNPC, HNRNPD, HNRNPDL, HNRNPF, HNRNPH1, HNRNPH2, HNRNPH3, HNRNPK, HNRNPL, HNRNPLL, HNRNPM, HNRNPR, HNRNPU, HNRNPUL1, HNRNPUL2, HNRNPUL2-BSCL2, HOMER1,
HOMER2, HOMER3, HOMEZ, HOOK2, HOOK3, HOTAIRM1, HOXA-AS3, HOXA1, HOXA10, HOXA10-AS, HOXA10-HOXA9, HOXA11, HOXA11-AS, HOXA13, HOXA3, HOXA4, HOXA5, HOXA6, HOXA7, HOXA9, HOXB-AS1, HOXB-AS3, HOXB2, HOXB3, HOXB5,
HOXB6, HOXB8, HOXB9, HOXC-AS1, HOXC-AS2, HOXC10, HOXC4, HOXC8, HOXC9, HOXD1, HOXD10, HOXD11, HOXD3, HOXD4, HOXD8, HOXD9, HP1BP3, HPCAL1, HPD, HPDL, HPF1, HPGD, HPN, HPRT1, HPS1,
HPS3, HPS4, HPS5, HPS6, HPSE, HPSE2, HR, HRAS, HRCT1, HRH1, HRH2, HRH3, HRK, HROB, HS1BP3, HS1BP3-IT1, HS2ST1, HS3ST1, HS3ST3B1, HS6ST1, HS6ST3, hsa-mir-423, HSBP1, HSCB, HSD11B1,
HSD11B1L, HSD17B1-AS1, HSD17B10, HSD17B11, HSD17B12, HSD17B14, HSD17B2, HSD17B4, HSD17B6, HSD17B8, HSD3B7, HSD52, HSDL1, HSDL2, HSF1, HSF2, HSF2BP, HSH2D, HSP90AA1, HSP90AB1, HSP90AB3P, HSP90B1, HSPA12A, HSPA13, HSPA14,
HSPA1A, HSPA1B, HSPA1L, HSPA2, HSPA2-AS1, HSPA4, HSPA4L, HSPA5, HSPA5-DT, HSPA6, HSPA8, HSPA9, HSPB1, HSPB2, HSPB2-C11orf52, HSPB3, HSPB6, HSPB7, HSPB8, HSPB8-AS1, HSPB9, HSPBAP1, HSPBAP1P1, HSPBP1, HSPD1,
HSPE1, HSPE1-MOB4, HSPG2, HSPH1, HTATIP2, HTATSF1, HTD2, HTR2A, HTR2B, HTR3A, HTR5A, HTR7, HTR7P1, HTRA1, HTRA2, HTRA3, HTRA4, HTT, HTT-AS, HUNK, HUS1, HUWE1, HVCN1, HYAL2, HYAL3,
HYCC1, HYCC2, HYI, HYI-AS1, HYKK, HYLS1, HYOU1, HYPK, IAH1, IARS1, IARS2, IBA57, IBA57-DT, IBTK, ICA1L, ICAM1, ICAM2, ICAM3, ICAM4, ICAM4-AS1, ICAM5, ICE1, ICE2, ICMT, ICMT-DT,
ID1, ID2, ID2-AS1, ID3, ID4, IDE, IDH1, IDH1-AS1, IDH2, IDH3A, IDH3B, IDH3G, IDI1, IDNK, IDO1, IDS, IDUA, IER2, IER3, IER3IP1, IER5, IER5L, IFFO1, IFFO2, IFI16,
IFI27, IFI27L1, IFI27L2, IFI35, IFI44, IFI44L, IFI6, IFIH1, IFIT1, IFIT2, IFIT3, IFIT5, IFITM1, IFITM2, IFITM3, IFNA2, IFNAR1, IFNAR2, IFNAR2-IL10RB, IFNGR1, IFNGR2, IFNLR1, IFRD1, IFRD2, IFT122,
IFT140, IFT172, IFT20, IFT22, IFT25, IFT27, IFT38, IFT43, IFT46, IFT52, IFT54, IFT56, IFT57, IFT70A, IFT70B, IFT74, IFT74-AS1, IFT80, IFT81, IFT88, IFTAP, IGBP1, IGDCC4, IGF1, IGF1R,
IGF2, IGF2BP1, IGF2BP2, IGF2BP3, IGF2R, IGFBP2, IGFBP3, IGFBP4, IGFBP5, IGFBP6, IGFBP7, IGFBP7-AS1, IGFL4, IGFLR1, IGHMBP2, IGHV3-7, IGHVIII-38-1, IGKC, IGLL1, IGLV3-9, IGLV7-46, IGSF11, IGSF22, IGSF23, IGSF6,
IGSF8, IGSF9B, IK, IKBIP, IKBKB, IKBKB-DT, IKBKE, IKBKG, IKZF1, IKZF2, IKZF3, IKZF4, IKZF5, IL10, IL10RA, IL10RB, IL11, IL11RA, IL12A, IL12A-AS1, IL12B, IL12RB1, IL13RA1, IL15, IL15RA,
IL16, IL17B, IL17D, IL17RA, IL17RC, IL17RD, IL17RE, IL18, IL18BP, IL18R1, IL18RAP, IL19, IL1B, IL1R1, IL1RAP, IL1RN, IL20, IL20RA, IL20RB, IL21R, IL23A, IL23R, IL27RA, IL31RA, IL32,
IL33, IL34, IL3RA, IL4I1, IL4R, IL5, IL5RA, IL6, IL6-AS1, IL6R, IL6R-AS1, IL6ST, IL6ST-DT, IL7, IL7R, IL9RP5, ILDR2, ILF2, ILF3, ILF3-DT, ILK, ILKAP, ILRUN, ILRUN-AS1, IMMP1L,
IMMP2L, IMMT, IMP3, IMP4, IMPA1, IMPA2, IMPACT, IMPDH1, IMPDH2, INAFM1, INAVA, INCA1, INCENP, ING1, ING2, ING2-DT, ING3, ING4, ING5, INHA, INHBA, INHBE, INIP, INKA1, INKA2,
INKA2-AS1, INMT, INMT-MINDY4, INO80, INO80B, INO80B-WBP1, INO80C, INO80D, INO80E, INPP1, INPP4A, INPP4B, INPP5A, INPP5B, INPP5D, INPP5E, INPP5F, INPP5K, INPPL1, INSIG1, INSIG1-DT, INSIG2, INSR, INTS1, INTS10,
INTS11, INTS12, INTS13, INTS14, INTS15, INTS2, INTS3, INTS4, INTS5, INTS6, INTS6-AS1, INTS6L, INTS6L-AS1, INTS7, INTS8, INTS9, INTU, INVS, IP6K1, IP6K2, IPCEF1, IPMK, IPO11, IPO13, IPO4,
IPO5, IPO7, IPO8, IPO9, IPO9-AS1, IPPK, IQANK1, IQCB1, IQCC, IQCE, IQCH, IQCH-AS1, IQCK, IQCN, IQGAP1, IQGAP2, IQGAP2-AS1, IQGAP3, IQSEC1, IQSEC2, IQUB, IRAG1, IRAG1-AS1, IRAG2, IRAK1,
IRAK1BP1, IRAK3, IRAK4, IREB2, IRF1, IRF2, IRF2-DT, IRF2BP1, IRF2BP2, IRF2BPL, IRF3, IRF4, IRF5, IRF6, IRF7, IRF8, IRF9, IRGQ, IRS1, IRS2, IRX3, IRX5, ISCA1, ISCA2, ISCU,
ISG15, ISG20, ISG20L2, ISL1, ISL1-DT, ISL2, ISLR, ISLR2, ISM1, ISOC1, ISOC2, IST1, ISY1, ISY1-RAB43, ISYNA1, ITCH, ITFG1, ITFG2, ITFG2-AS1, ITGA1, ITGA10, ITGA11, ITGA2B, ITGA3, ITGA4,
ITGA5, ITGA6, ITGA7, ITGA9, ITGA9-AS1, ITGAE, ITGAL, ITGAM, ITGAV, ITGAX, ITGB1, ITGB1-DT, ITGB1BP1, ITGB1BP2, ITGB2, ITGB2-AS1, ITGB3, ITGB3BP, ITGB4, ITGB5, ITGB6, ITGB7, ITGB8, ITGB8-AS1, ITIH1,
ITIH4, ITK, ITM2B, ITM2C, ITPA, ITPK1, ITPKA, ITPKB, ITPKB-IT1, ITPKC, ITPR1, ITPR1-DT, ITPR2, ITPR3, ITPRID2, ITPRIP, ITPRIPL2, ITSN1, ITSN2, IVD, IVNS1ABP, IWS1, IZUMO1, IZUMO4, JADE1,
JADE2, JAG1, JAGN1, JAK1, JAK2, JAK3, JAKMIP1-DT, JAKMIP2, JAKMIP2-AS1, JAM2, JAM3, JAML, JARID2, JARID2-AS1, JCAD, JDP2, JHY, JKAMP, JMJD1C, JMJD1C-AS1, JMJD4, JMJD6, JMJD7, JMJD7-PLA2G4B, JMJD8,
JMY, JOSD1, JOSD2, JPH2, JPH4, JPT1, JPX, JRK, JRKL, JSRP1, JTB, JTB-DT, JTBP1, JUN, JUNB, JUND, JUP, KALRN, KANK1, KANK1-AS1, KANK2, KANK3, KANSL1, KANSL1-AS1, KANSL1L,
KANSL2, KANSL3, KANTR, KARS1, KASH5, KAT14, KAT2A, KAT2B, KAT5, KAT6A, KAT6B, KAT7, KAT8, KATNA1, KATNAL1, KATNAL2, KATNB1, KATNBL1, KATNIP, KAZALD1, KAZALD1-DT, KAZN, KBTBD11-OT1, KBTBD12, KBTBD13,
KBTBD2, KBTBD3, KBTBD4, KBTBD6, KBTBD6-DT, KBTBD7, KBTBD8, KC877392.1, KCMF1, KCNAB2, KCNB1, KCNC2, KCNC3, KCNC4, KCNC4-DT, KCNE1, KCNE3, KCNE4, KCNG1, KCNH1, KCNH2, KCNH6, KCNH7, KCNIP1-AS1, KCNIP1-OT1,
KCNIP2, KCNIP2-AS1, KCNIP3, KCNIP4, KCNJ10, KCNJ11, KCNJ2, KCNJ2-AS1, KCNJ4, KCNJ5, KCNJ5-AS1, KCNK1, KCNK10, KCNK5, KCNK6, KCNMA1, KCNMA1-AS1, KCNMB1, KCNN2, KCNN3, KCNN4, KCNQ1OT1, KCNQ2, KCNQ3, KCNQ5,
KCNQ5-IT1, KCNS1, KCNS2, KCNT1, KCTD10, KCTD12, KCTD13, KCTD14, KCTD15, KCTD16, KCTD17, KCTD18, KCTD2, KCTD20, KCTD21, KCTD21-AS1, KCTD3, KCTD4, KCTD5, KCTD6, KCTD7, KCTD8, KCTD9, KDELR1, KDELR2,
KDF1, KDM1A, KDM1B, KDM2A, KDM2B, KDM3A, KDM3B, KDM4A, KDM4B, KDM4C, KDM4D, KDM5A, KDM5B, KDM5C, KDM5D, KDM6A, KDM6B, KDM7A, KDM7A-DT, KDM8, KDR, KDSR, KDSR-DT, KEAP1, KGD4,
KHDC1, KHDC1-AS1, KHDC4, KHDRBS1, KHDRBS3, KHK, KHNYN, KHSRP, KIAA0040, KIAA0232, KIAA0319L, KIAA0408, KIAA0513, KIAA0586, KIAA0753, KIAA0825, KIAA0930, KIAA1143, KIAA1191, KIAA1191P2, KIAA1217, KIAA1328, KIAA1328P1, KIAA1586, KIAA1671,
KIAA1755, KIAA1958, KIAA2012, KIAA2013, KIAA2013P1, KICS2, KIDINS220, KIF11, KIF13A, KIF14, KIF15, KIF16B, KIF17, KIF18A, KIF18B, KIF1B, KIF1C, KIF20A, KIF20B, KIF21A, KIF22, KIF23, KIF23-AS1, KIF26A, KIF26B,
KIF27, KIF2A, KIF2C, KIF3A, KIF3B, KIF3C, KIF4A, KIF5B, KIF5C, KIF6, KIF7, KIF9, KIFAP3, KIFBP, KIFC1, KIFC2, KIFC3, KIN, KIR3DP1, KIRREL3, KITLG, KIZ, KLC1, KLC2, KLC3,
KLC4, KLF1, KLF10, KLF11, KLF13, KLF15, KLF16, KLF2, KLF2-DT, KLF3, KLF4, KLF5, KLF6, KLF7, KLF8, KLHDC1, KLHDC10, KLHDC2, KLHDC3, KLHDC4, KLHDC8A, KLHDC8B, KLHDC9, KLHL11, KLHL12,
KLHL13, KLHL14, KLHL17, KLHL18, KLHL2, KLHL20, KLHL21, KLHL22, KLHL24, KLHL25, KLHL25P1, KLHL26, KLHL27, KLHL28, KLHL29, KLHL32, KLHL36, KLHL38, KLHL4, KLHL41, KLHL42, KLHL5, KLHL6, KLHL7, KLHL8,
KLHL9, KLK10, KLK6, KLKB1, KLKP1, KLLN, KLRC2, KLRC3, KLRD1, KLRG1, KLRK1, KMO, KMT2A, KMT2B, KMT2C, KMT2D, KMT2E, KMT5A, KMT5B, KMT5C, KNL1, KNOP1, KNSTRN, KNTC1, KPNA1,
KPNA2, KPNA3, KPNA4, KPNA5, KPNA6, KPNA7, KPNB1, KPNB1-DT, KPTN, KRABD1, KRABD2, KRABD3, KRABD4, KRABD5, KRAS, KRCC1, KREMEN2, KRI1, KRIT1, KRR1, KRT10, KRT10-AS1, KRT12, KRT13, KRT15,
KRT18, KRT18P12, KRT19, KRT19P2, KRT2, KRT23, KRT32, KRT36, KRT39, KRT6A, KRT7, KRT7-AS, KRT75, KRT77, KRT8, KRT80, KRT8P12, KRT8P25, KRTAP12-3, KRTAP17-1, KRTAP2-3, KRTAP2-4, KRTAP21-3, KRTAP23-1, KRTAP3-1,
KRTAP5-14P, KRTAP5-AS1, KRTAP9-6, KRTCAP2, KRTCAP3, KSR1, KSR2, KTI12, KTN1, KTN1-AS1, KU-MEL-3, KXD1, KY, KYAT1, KYAT3, KYNU, L2HGDH, L3HYPDH, L3MBTL1, L3MBTL2, L3MBTL3, L3MBTL4, L3MBTL4-AS1, LACC1, LACTB,
LACTB2, LACTB2-AS1, LAD1, LAGE3, LAIR1, LAMA2, LAMA3, LAMA4, LAMB1, LAMB2, LAMB3, LAMC1, LAMC3, LAMP1, LAMP2, LAMP5, LAMTOR1, LAMTOR2, LAMTOR3, LAMTOR4, LAMTOR5, LAMTOR5-AS1, LANCL1, LANCL2, LAP3,
LAP3P1, LAPTM4A, LAPTM4B, LAPTM5, LARGE1, LARGE2, LARP1, LARP1B, LARP1BP2, LARP4, LARP4B, LARP4B-DT, LARP6, LARP7, LARP7P1, LARS1, LARS2, LAS1L, LASP1, LAT, LAT2, LATS1, LATS2, LAX1, LAYN,
LBH, LBHD1, LBR, LBX2, LCA5, LCA5L, LCDR, LCEP4, LCLAT1, LCMT1, LCMT1-AS1, LCMT2, LCN8, LCOR, LCORL, LCP1, LCP2, LCT-AS1, LDAF1, LDAH, LDB1, LDB2, LDB3, LDC1P, LDHA,
LDHB, LDHD, LDLR, LDLRAD3, LDLRAD4, LDLRAD4-AS1, LDLRAD4-AS3, LDLRAP1, LECT2, LEF1, LEF1-AS1, LEFTY2, LEKR1, LEMD1, LEMD1-AS1, LEMD2, LEMD3, LENG1, LENG8, LENG8-AS1, LENG9, LEO1, LEPR, LEPROT, LEPROTL1,
LERFS, LETM1, LETM2, LETMD1, LETR1, LFNG, LGALS1, LGALS12, LGALS2, LGALS3, LGALS3BP, LGALS8, LGALS8-AS1, LGALS9, LGALSL, LGI3, LGI4, LGMN, LGR4, LHFPL2, LHFPL5, LHFPL6, LHPP, LHX3, LHX4,
LIAS, LIAT1, LIF, LIF-AS1, LIF-AS2, LIFR, LIFR-AS1, LIG1, LIG3, LIG4, LILRA1, LILRA2, LILRA4, LILRA5, LILRB4, LIMA1, LIMCH1, LIMD1, LIMD2, LIMK1, LIMK2, LIMS1, LIMS1-AS1, LIMS2, LIN28B,
LIN37, LIN52, LIN54, LIN7B, LIN7C, LIN9, LINC-PINT, LINC00114, LINC00189, LINC00237, LINC00240, LINC00244, LINC00254, LINC00283, LINC00297, LINC00303, LINC00327, LINC00339, LINC00426, LINC00427, LINC00460, LINC00466, LINC00467, LINC00471, LINC00472,
LINC00473, LINC00477, LINC00484, LINC00491, LINC00501, LINC00506, LINC00513, LINC00523, LINC00528, LINC00540, LINC00562, LINC00578, LINC00589, LINC00604, LINC00612, LINC00615, LINC00620, LINC00629, LINC00632, LINC00652, LINC00656, LINC00662, LINC00664, LINC00665, LINC00667,
LINC00670, LINC00678, LINC00680, LINC00685, LINC00687, LINC00690, LINC00706, LINC00707, LINC00838, LINC00847, LINC00853, LINC00856, LINC00857, LINC00863, LINC00869, LINC00870, LINC00871, LINC00877, LINC00881, LINC00886, LINC00896, LINC00898, LINC00908, LINC00910, LINC00921,
LINC00926, LINC00933, LINC00937, LINC00940, LINC00941, LINC00957, LINC00960, LINC00964, LINC00968, LINC00973, LINC00996, LINC01003, LINC01007, LINC01010, LINC01011, LINC01012, LINC01013, LINC01016, LINC01020, LINC01029, LINC01089, LINC01098, LINC01124, LINC01126, LINC01128,
LINC01132, LINC01133, LINC01134, LINC01140, LINC01143, LINC01144, LINC01145, LINC01169, LINC01214, LINC01215, LINC01229, LINC01233, LINC01235, LINC01258, LINC01260, LINC01270, LINC01271, LINC01273, LINC01275, LINC01278, LINC01281, LINC01283, LINC01287, LINC01307, LINC01315,
LINC01336, LINC01347, LINC01348, LINC01353, LINC01354, LINC01359, LINC01366, LINC01392, LINC01399, LINC01409, LINC01410, LINC01411, LINC01426, LINC01431, LINC01433, LINC01436, LINC01446, LINC01449, LINC01455, LINC01460, LINC01465, LINC01470, LINC01480, LINC01482, LINC01483,
LINC01485, LINC01503, LINC01504, LINC01506, LINC01519, LINC01531, LINC01535, LINC01547, LINC01558, LINC01559, LINC01562, LINC01563, LINC01569, LINC01581, LINC01585, LINC01586, LINC01600, LINC01602, LINC01605, LINC01607, LINC01609, LINC01619, LINC01623, LINC01625, LINC01629

Factor: CDK8 (cyclin dependent kinase 8)
